# aspartic endopeptidase activity, intramembrane cleaving

Organism: Danio rerio
Source: Gene Ontology annotations
Aspect: molecular function
Evidence codes: IBA biological aspect of ancestor; IEA electronic annotation; ISS sequence or structural similarity

Catalysis of the hydrolysis of nonterminal peptide bonds in a polypeptide chain, occurring within a membrane.

Genes annotated directly (5):
- hm13 (histocompatibility (minor) 13): enables, IEA; IBA
- psen1 (presenilin 1): enables, IEA; ISS; IBA
- psen2 (presenilin 2): enables, IEA; ISS; IBA
- sppl2a (signal peptide peptidase like 2A): enables, IEA
- sppl2b (signal peptide peptidase like 2B): enables, IEA; IBA

Identifier: GO:0042500
Parent terms: is a aspartic-type endopeptidase activity
